Organism: Homo sapiens
Source: Enrichr library Rare Diseases GeneRIF Gene Lists
Set type: genes associated with a disease
Resource: https://www.ncbi.nlm.nih.gov/gene/about-generif

Genes (16):
ANOS1, CASP14, EBP, FLG, IGF1, IGF1R, KLK7, KRT16, MBTPS2, PUDP, RNF113A, SHOX, STS, SUMF1, TBX19, VCX3A

Gene list: X-linked ichthyosis
